# Oligodendrocyte Precursor Brain Non-Microglia CL:0002453

Organism: Mus musculus
Source: Enrichr library Tabula Muris
Set type: marker genes of a cell type
Resource: https://tabula-muris.ds.czbiohub.org/

Genes (79):
- Acan (aggrecan)
- Adam12 (ADAM metallopeptidase domain 12)
- Amz1 (archaelysin family metallopeptidase 1)
- Ascl1 (achaete-scute family bHLH transcription factor 1)
- B3gnt7 (UDP-GlcNAc:betaGal beta-1,3-N-acetylglucosaminyltransferase 7)
- Basp1 (brain abundant, membrane attached signal protein 1)
- C1ql1 (complement component 1, q subcomponent-like 1)
- C1ql2 (complement component 1, q subcomponent-like 2)
- Cacng4 (calcium channel, voltage-dependent, gamma subunit 4)
- Cdh13 (cadherin 13)
- Cdo1 (cysteine dioxygenase 1, cytosolic)
- Chl1 (cell adhesion molecule L1-like)
- Chrna4 (cholinergic receptor, nicotinic, alpha polypeptide 4)
- Chst5 (carbohydrate sulfotransferase 5)
- Cntn6 (contactin 6)
- Cspg4 (chondroitin sulfate proteoglycan 4)
- Dll3 (delta like canonical Notch ligand 3)
- Dpp6 (dipeptidylpeptidase 6)
- Dpysl3 (dihydropyrimidinase-like 3)
- Dscam (DS cell adhesion molecule)
- Elfn1 (leucine rich repeat and fibronectin type III, extracellular 1)
- Elfn2 (leucine rich repeat and fibronectin type III, extracellular 2)
- Emid1 (EMI domain containing 1)
- Fabp7 (fatty acid binding protein 7, brain)
- Fam89a (family with sequence similarity 89, member A)
- Fxyd6 (FXYD domain-containing ion transport regulator 6)
- Fzd9 (frizzled class receptor 9)
- G0s2 (G0/G1 switch gene 2)
- Galnt10 (polypeptide N-acetylgalactosaminyltransferase 10)
- Gng3 (guanine nucleotide binding protein (G protein), gamma 3)
- Gpr17 (G protein-coupled receptor 17)
- Gria3 (glutamate receptor, ionotropic, AMPA3 (alpha 3))
- Grik3 (glutamate receptor, ionotropic, kainate 3)
- Grin3a (glutamate receptor ionotropic, NMDA3A)
- Igsf21 (immunoglobulin superfamily, member 21)
- Itga9 (integrin alpha 9)
- Kcnip1 (Kv channel-interacting protein 1)
- Kcnip3 (Kv channel interacting protein 3, calsenilin)
- Lhfpl3 (lipoma HMGIC fusion partner-like 3)
- Lingo1 (leucine rich repeat and Ig domain containing 1)
- Lnx1 (ligand of numb-protein X 1)
- Lrrtm3 (leucine rich repeat transmembrane neuronal 3)
- Ly6h (lymphocyte antigen 6 family member H)
- Matn4 (matrilin 4)
- Megf11 (multiple EGF-like-domains 11)
- Mmp16 (matrix metallopeptidase 16)
- Myt1 (myelin transcription factor 1)
- Neu4 (sialidase 4)
- Nxph1 (neurexophilin 1)
- Olfm2 (olfactomedin 2)
- Opcml (opioid binding protein/cell adhesion molecule-like)
- Pcdh15 (protocadherin 15)
- Pdgfra (platelet derived growth factor receptor, alpha polypeptide)
- Pdzrn4 (PDZ domain containing RING finger 4)
- Pid1 (phosphotyrosine interaction domain containing 1)
- Ptpro (protein tyrosine phosphatase receptor type O)
- Rap1gap (Rap1 GTPase-activating protein)
- Rlbp1 (retinaldehyde binding protein 1)
- Rprm (reprimo, TP53 dependent G2 arrest mediator candidate)
- Scrg1 (scrapie responsive gene 1)
- Sema3d (sema domain, immunoglobulin domain (Ig), short basic domain, secreted, (semaphorin) 3D)
- Sema5a (sema domain, seven thrombospondin repeats (type 1 and type 1-like), transmembrane domain (TM) and short cytoplasmic domain, (semaphorin) 5A)
- Sema5b (sema domain, seven thrombospondin repeats (type 1 and type 1-like), transmembrane domain (TM) and short cytoplasmic domain, (semaphorin) 5B)
- Sez6l (seizure related 6 homolog like)
- Shc4 (SHC (Src homology 2 domain containing) family, member 4)
- Slc35f1 (solute carrier family 35, member F1)
- Slc7a3 (solute carrier family 7 (cationic amino acid transporter, y+ system), member 3)
- Sox3 (SRY (sex determining region Y)-box 3)
- Sox6 (SRY (sex determining region Y)-box 6)
- Spon1 (spondin 1, (f-spondin) extracellular matrix protein)
- Sstr1 (somatostatin receptor 1)
- Susd4 (sushi domain containing 4)
- Susd5 (sushi domain containing 5)
- Tnr (tenascin R)
- Tox3 (TOX high mobility group box family member 3)
- Traf4 (TNF receptor associated factor 4)
- Vcan (versican)
- Xylt1 (xylosyltransferase 1)
- Zdhhc2 (zinc finger, DHHC domain containing 2)
